GO Biological Process Annotations 2015
Organism: Homo sapiens
Source: Harmonizome

UCK1, UCK2, UCKL1, UPP1, UPP2 (ump salvage; Any process which produces UMP, uridine monophosphate, from derivatives of it (e.g. cytidine, uridine, cytosine) without de novo synthesis. (Gene Ontology, GO_0044206))
BMP2, FGF8, WNT4 (thyroid-stimulating hormone-secreting cell differentiation; The process in which a relatively unspecialized cell acquires specialized structural and/or functional features of a thyroid-stimulating hormone-secreting cell. A thyroid-stimulating hormone-secreting cell is a basophil cell of the anterior pituitary that produces thyroid-stimulating hormone, thyrotrophin. (Gene Ontology, GO_0060129))
RAB20, RAB38, RAB39A, RAB7A, SLAMF8 (phagosome acidification; Any process that reduces the pH of the phagosome, measured by the concentration of the hydrogen ion. (Gene Ontology, GO_0090383))
AGXT, AGXT2, HOGA1 (glyoxylate catabolic process; The chemical reactions and pathways resulting in the breakdown of glyoxylate, the anion of glyoxylic acid, HOC-COOH. (Gene Ontology, GO_0009436))
BAAT (bile acid conjugation; The process in which bile acids are covalently linked to taurine or glycine. (Gene Ontology, GO_0002152))
ACSS1, ACSS2 (acetyl-coa biosynthetic process from acetate; The chemical reactions and pathways resulting in the formation of acetyl-CoA from acetate, either directly or via acetylphosphate. (Gene Ontology, GO_0019427))
KDM1A (regulation of primitive erythrocyte differentiation; Any process that modulates the rate, frequency, or extent of primitive erythrocyte differentiation. Primitive erythrocyte differentiation occurs as part of the process of primitive hemopoiesis. (Gene Ontology, GO_0010725))
CRH, NLGN1, UTS2, UTS2R (regulation of circadian sleep/wake cycle, wakefulness; Any process that modulates the rate, frequency, or extent of the wakeful phase of the circadian sleep/wake cycle. The wakeful phase is the part of the circadian sleep/wake cycle where the organism is not asleep. (Gene Ontology, GO_0010840))
SIRT5 (protein desuccinylation; The removal of a succinyl group (CO-CH2-CH2-CO) from a residue in a peptide or protein. (Gene Ontology, GO_0036048))
TBC1D25 (regulation of autophagic vacuole maturation; Any process that modulates the frequency, rate or extent of autophagic vacuole maturation. (Gene Ontology, GO_1901096))
IHH, ZP3 (egg coat formation; Construction of an egg coat, a specialized extracellular matrix that surrounds the ovum of animals. The egg coat provides structural support and can play an essential role in oogenesis, fertilization and early development. (Gene Ontology, GO_0035803))
GCNT4, KIRREL3 (inter-male aggressive behavior; Aggressive behavior based on competition between males of the same species over access to resources such as females, dominance, status, etc. and characterized by noise, threats, and is often less injurious. (Gene Ontology, GO_0002121))
CYP2A6, EPHX2, PON3 (phenylpropanoid catabolic process; The chemical reactions and pathways resulting in the breakdown of aromatic derivatives of trans-cinnamic acid. (Gene Ontology, GO_0046271))
TLR1, TLR2 (response to triacyl bacterial lipopeptide; Any process that results in a change in state or activity of a cell or an organism (in terms of movement, secretion, enzyme production, gene expression, etc.) as a result of a triacylated bacterial lipopeptide stimulus. (Gene Ontology, GO_0071725))
FER, FZD4, LRP5, NDP, NTN4 (extracellular matrix-cell signaling; Any process that mediates the transfer of information between the extracellular matrix and a cell. (Gene Ontology, GO_0035426))
RARA (sertoli cell fate commitment; The process in which the cellular identity of Sertoli cells is acquired and determined. (Gene Ontology, GO_0060010))
CDON, MEGF10, MYLK2 (skeletal muscle satellite cell differentiation; The process in which a relatively unspecialized cell acquires specialized features of a satellite cell. (Gene Ontology, GO_0014816))
CD36, CDH13 (lipoprotein particle mediated signaling; A series of molecular signals mediated by the detection of a lipoprotein particle. (Gene Ontology, GO_0055095))
MPO (hypochlorous acid biosynthetic process; The chemical reactions and pathways resulting in the formation of hypochlorous acid. (Gene Ontology, GO_0002149))
EYA2, HOXA11, NODAL, PAX2, SIX2 (mesodermal cell fate specification; The cell fate determination process in which a cell becomes capable of differentiating autonomously into a mesoderm cell in an environment that is neutral with respect to the developmental pathway; upon specification, the cell fate can be reversed. (Gene Ontology, GO_0007501))
CD46, PRKCD, TLR2 (interleukin-10 production; The appearance of interleukin-10 due to biosynthesis or secretion following a cellular stimulus, resulting in an increase in its intracellular or extracellular levels. (Gene Ontology, GO_0032613))
ACOT7 (palmitic acid biosynthetic process; The chemical reactions and pathways resulting in the formation of palmitic acid. (Gene Ontology, GO_1900535))
HORMAD1, RAD1 (meiotic recombination checkpoint; A checkpoint that acts during late prophase I (pachytene) and prevents segregation of homologous chromosomes until recombination is completed, ensuring proper distribution of the genetic material to the gametes. (Gene Ontology, GO_0051598))
ACVR1, NKX2-5, TBX3, WT1 (cardiac muscle cell fate commitment; The commitment of cells to specific cardiac muscle cell fates and their capacity to differentiate into cardiac muscle cells. Cardiac muscle cells are striated muscle cells that are responsible for heart contraction. (Gene Ontology, GO_0060923))
PRMT5, PRMT7 (peptidyl-arginine methylation, to symmetrical-dimethyl arginine; The process of methylation of peptidyl-arginine to form peptidyl-N(omega),N'(omega)-dimethyl-L-arginine. (Gene Ontology, GO_0019918))
NUDT16 (snorna catabolic process; The chemical reactions and pathways resulting in the breakdown of snoRNA, small nucleolar RNA, any of a class of small RNAs that are associated with the eukaryotic nucleus as components of small nucleolar ribonucleoproteins. (Gene Ontology, GO_0016077))
DMBT1, FGA, FGB, SPON2 (induction of bacterial agglutination; Any process in which infecting bacteria are clumped together by a host organism. (Gene Ontology, GO_0043152))
EPOR, KIT (erythropoietin-mediated signaling pathway; A series of molecular signals initiated by the binding of erythropoietin (EPO) to the erythropoietin receptor (EPO-R) on the surface of a cell, and ending with regulation of a downstream cellular process, e.g. transcription. (Gene Ontology, GO_0038162))
CRYGB, EPHA2, PROX1, TBC1D20 (lens fiber cell morphogenesis; The process in which the structures of a lens fiber cell are generated and organized. This process occurs while the initially relatively unspecialized cell is acquiring the specialized features of a lens fiber cell. A lens fiber cell is any of the elongated, tightly packed cells that make up the bulk of the mature lens in a camera-type eye. (Gene Ontology, GO_0070309))
ALDH18A1 (ornithine biosynthetic process; The chemical reactions and pathways resulting in the formation of ornithine, an amino acid only rarely found in proteins, but which is important in living organisms as an intermediate in the reactions of the urea cycle and in arginine biosynthesis. (Gene Ontology, GO_0006592))
